Disease: diabetes mellitus (part 1 of 2)
Species: Caenorhabditis elegans
Database: Alliance of Genome Resources disease annotations
Description: A glucose metabolism disease that is characterized by chronic hyperglycaemia with disturbances of carbohydrate, fat and protein metabolism resulting from defects in insulin secretion, insulin action, or both.
Identifier: DOID:9351
Synonyms: diabetes
Parent terms: is a endocrine system disease; is a glucose metabolism disease
Child terms with annotated genes: Donohue syndrome (1); maturity-onset diabetes of the young (15); microcephaly, epilepsy, and diabetes syndrome (2); thiamine-responsive megaloblastic anemia syndrome (3); pancreatic hypoplasia-diabetes-congenital heart disease syndrome (1); gestational diabetes (74); prediabetes syndrome (10); neonatal diabetes mellitus (7); Diabetes Complications (124); type 2 diabetes mellitus (450); type 1 diabetes mellitus (164)
Evidence codes: IEA electronic annotation; IMP mutant phenotype

Associated genes (524):
- gfat-2: marker via orthology, IEA based on Gfpt1 (Rno)
- gly-18: implicated via orthology, IEA based on Gcnt1 (Rno)
- paqr-1: implicated via orthology, IEA based on Adipor2 (Rno)
- clpr-4: marker via orthology, IEA based on Capn10 (Rno)
- nhr-8: marker via orthology, IEA based on Nr1i3 (Rno)
- cyp-14A4: marker via orthology, IEA based on Cyp2b1 (Rno), Cyp2e1 (Rno)
- dop-2: marker via orthology, IEA based on Drd2 (Rno)
- tol-1: marker via orthology, IEA based on Tlr4 (Rno)
- oct-1: marker via orthology, IEA based on Slc22a2 (Rno) | implicated via orthology, IEA based on Slc22a1 (Rno)
- deg-1: marker via orthology, IEA based on Scnn1a (Rno), Scnn1b (Rno), Scnn1g (Rno)
- C56G3.2: marker via orthology, IEA based on Akr1b1 (Rno)
- gln-5: marker via orthology, IEA based on Glul (Rno)
- ZK1251.3: marker via orthology, IEA based on Srd5a2 (Rno)
- lbp-5: marker via orthology, IEA based on Fabp3 (Rno), Fabp4 (Rno)
- ugt-45: marker via orthology, IEA based on Ugt2b1 (Rno)
- atp-5: marker via orthology, IEA based on Atp5pd (Rno)
- kpc-1: marker via orthology, IEA based on Furin (Rno)
- ckr-1: marker via orthology, IEA based on Cckbr (Rno)
- K03B8.6: marker via orthology, IEA based on Mmp9 (Rno)
- adss-1: marker via orthology, IEA based on Adss1 (Rno)
- pyk-1: marker via orthology, IEA based on Pklr (Rno)
- C53D5.5: marker via orthology, IEA based on GGT1 (Hsa), Ggt1 (Rno)
- cyp-35B3: implicated via orthology, IEA based on CYP2C9 (Hsa) | marker via orthology, IEA based on Cyp2b1 (Rno), Cyp2e1 (Rno)
- gpb-1: implicated via orthology, IEA based on GNB3 (Hsa)
- lbp-7: marker via orthology, IEA based on Fabp3 (Rno), Fabp4 (Rno)
- anmt-1: marker via orthology, IEA based on Pnmt (Rno)
- ctl-1: marker via orthology, IEA based on Cat (Rno)
- Y70C5C.1: marker via orthology, IEA based on Ide (Rno)
- gpx-5: marker via orthology, IEA based on Gpx1 (Rno), Gpx3 (Rno) | implicated via orthology, IEA based on Gpx3 (Rno)
- W03D8.8: marker via orthology, IEA based on Acot2 (Rno)
- asic-1: marker via orthology, IEA based on Scnn1a (Rno), Scnn1b (Rno), Scnn1g (Rno)
- nhx-1: implicated via orthology, IEA based on Slc9a1 (Rno)
- sek-1: marker via orthology, IEA based on Map2k3 (Rno), Map2k6 (Rno)
- cri-2 (Putative metalloproteinase inhibitor tag-225): implicated via orthology, IEA based on TIMP1 (Hsa) | marker via orthology, IEA based on TIMP1 (Hsa), Timp1 (Rno)
- ptp-3: implicated via orthology, IEA based on PTPRD (Hsa)
- let-363 (Target of rapamycin homolog): implicated via orthology, IEA based on MTOR (Hsa), Mtor (Rno)
- sta-1: implicated via orthology, IEA based on Stat1 (Rno), Stat5b (Rno) | marker via orthology, IEA based on Stat3 (Rno)
- mlt-11: marker via orthology, IEA based on TFPI (Hsa)
- ugt-17: marker via orthology, IEA based on Ugt2b1 (Rno)
- cyp-33C5: implicated via orthology, IEA based on CYP2C9 (Hsa) | marker via orthology, IEA based on Cyp2b1 (Rno), Cyp2e1 (Rno)
- nhx-2 (Na(+)/H(+) exchanger protein 2): implicated via orthology, IEA based on Slc9a3 (Rno)
- ugt-16: marker via orthology, IEA based on Ugt2b1 (Rno)
- nhr-69: marker via orthology, IEA based on Hnf4a (Rno)
- gbb-1: marker via orthology, IEA based on Gabbr1 (Rno)
- cyp-33C3: implicated via orthology, IEA based on CYP2C9 (Hsa) | marker via orthology, IEA based on Cyp2b1 (Rno), Cyp2e1 (Rno)
- fat-4: marker via orthology, IEA based on Fads1 (Rno)
- F32H5.1: implicated via orthology, IEA based on CTSB (Hsa) | marker via orthology, IEA based on Ctsb (Rno)
- mes-2: marker via orthology, IEA based on Ezh2 (Rno)
- cpr-8: implicated via orthology, IEA based on CTSB (Hsa) | marker via orthology, IEA based on Ctsb (Rno)
- ugt-21: marker via orthology, IEA based on Ugt2b1 (Rno)
- cyp-33C4: implicated via orthology, IEA based on CYP2C9 (Hsa) | marker via orthology, IEA based on Cyp2b1 (Rno), Cyp2e1 (Rno)
- ugt-8: marker via orthology, IEA based on Ugt2b1 (Rno)
- mua-3: marker via orthology, IEA based on Fbn1 (Rno)
- nhr-2 (Nuclear hormone receptor family member nhr-2): marker via orthology, IEA based on Ppard (Rno)
- sox-2: marker via orthology, IEA based on Sox2 (Rno)
- atp-2: marker via orthology, IEA based on Atp5f1b (Rno)
- mrp-1: marker via orthology, IEA based on Abcc2 (Rno), Abcc3 (Rno)
- lbp-9: marker via orthology, IEA based on Fabp4 (Rno)
- acs-17: marker via orthology, IEA based on Acsl3 (Rno)
- asic-2: marker via orthology, IEA based on Scnn1a (Rno), Scnn1b (Rno), Scnn1g (Rno)
- ugt-62: marker via orthology, IEA based on Ugt2b1 (Rno)
- pgp-4: marker via orthology, IEA based on Abcb1b (Rno) | implicated via orthology, IEA based on Abcb1b (Rno), Abcb4 (Rno)
- cyp-33C7: marker via orthology, IEA based on Cyp2b1 (Rno), Cyp2e1 (Rno) | implicated via orthology, IEA based on CYP2C9 (Hsa)
- clec-83: implicated via orthology, IEA based on Reg1a (Rno)
- ckr-2: marker via orthology, IEA based on Cckbr (Rno)
- pck-1: implicated via orthology, IEA based on Pck1 (Rno)
- R04B5.6: marker via orthology, IEA based on Sord (Rno)
- C02G6.2: marker via orthology, IEA based on Ide (Rno)
- cbp-1: implicated via orthology, IEA based on Ep300 (Rno)
- jmjd-3.2 (JmjC domain-containing protein): marker via orthology, IEA based on Kdm6a (Rno)
- gpa-16: marker via orthology, IEA based on Gnat1 (Rno), Gnat3 (Rno)
- ZK484.7: marker via orthology, IEA based on PTPN1 (Hsa)
- gpd-1: marker via orthology, IEA based on Gapdh (Rno)
- gldi-2 (EGF-like domain-containing protein): marker via orthology, IEA based on Ldlr (Rno), Vldlr (Rno)
- ida-1: implicated, IMP PMID:25469508
- daf-9: marker via orthology, IEA based on Cyp2b1 (Rno), Cyp2e1 (Rno)
- exc-15: marker via orthology, IEA based on Akr1b1 (Rno)
- npr-24: marker via orthology, IEA based on Oprk1 (Rno), Sstr1 (Rno), Sstr2 (Rno), Sstr3 (Rno), Sstr5 (R | implicated via orthology, IEA based on Oprm1 (Rno)
- rde-4: marker via orthology, IEA based on Prkra (Rno)
- folt-1: implicated via orthology, IEA based on SLC19A2 (Hsa)
- tomm-40: marker via orthology, IEA based on Tomm40 (Rno)
- gly-15: implicated via orthology, IEA based on Gcnt1 (Rno)
- del-1: marker via orthology, IEA based on Scnn1a (Rno), Scnn1b (Rno), Scnn1g (Rno)
- T05E7.1: marker via orthology, IEA based on Acot2 (Rno)
- gpx-4: implicated via orthology, IEA based on Gpx3 (Rno) | marker via orthology, IEA based on Gpx1 (Rno), Gpx3 (Rno)
- ensh-1 (Fibrinogen C-terminal domain-containing protein): marker via orthology, IEA based on Angpt1 (Rno), Angpt2 (Rno)
- nmr-2 (Ionotropic glutamate receptor C-terminal domain-containing protein;PBPe domain-containing protein): marker via orthology, IEA based on Grin2b (Rno)
- B0001.4: marker via orthology, IEA based on Uck2 (Rno)
- gst-23: implicated via orthology, IEA based on GSTM1 (Hsa)
- nhr-49: marker via orthology, IEA based on Hnf4a (Rno)
- ser-5: marker via orthology, IEA based on Adra1a (Rno)
- ZC443.1 (NADP-dependent oxidoreductase domain-containing protein): marker via orthology, IEA based on Akr1b1 (Rno)
- R09B5.11: marker via orthology, IEA based on SLC2A1 (Hsa), SLC2A3 (Hsa), Slc2a1 (Rno), Slc2a2 (Rno), Slc2
- bckd-1A (2-oxoisovalerate dehydrogenase subunit alpha;2-oxoisovalerate dehydrogenase subunit alpha, mitochondrial): marker via orthology, IEA based on Bckdha (Rno)
- aak-1: implicated via orthology, IEA based on Prkaa1 (Rno) | marker via orthology, IEA based on Prkaa2 (Rno)
- ugt-49: marker via orthology, IEA based on Ugt2b1 (Rno)
- pgp-14 (P-glycoprotein 14): implicated via orthology, IEA based on Abcb1b (Rno), Abcb4 (Rno) | marker via orthology, IEA based on Abcb1b (Rno)
- ced-9: implicated via orthology, IEA based on Bcl2l1 (Rno) | marker via orthology, IEA based on Bcl2 (Rno)
- hxk-3 (Phosphotransferase): implicated via orthology, IEA based on GCK (Hsa), Gck (Rno)
- ace-2: implicated via orthology, IEA based on Bche (Rno)
- cyp-36A1: marker via orthology, IEA based on Cyp2b1 (Rno), Cyp2e1 (Rno) | implicated via orthology, IEA based on CYP2C9 (Hsa)
- kcnl-4: marker via orthology, IEA based on Kcnn4 (Rno)
- ace-4: marker via orthology, IEA based on Ache (Rno)
- tdo-2: marker via orthology, IEA based on Tdo2 (Rno)
- rho-1: implicated via orthology, IEA based on Rhoa (Rno)
- unc-52: marker via orthology, IEA based on Hspg2 (Rno)
- T03D8.6: marker via orthology, IEA based on GGT1 (Hsa), Ggt1 (Rno)
- tpa-1: marker via orthology, IEA based on Prkcd (Rno)
- cyp-33C12: implicated via orthology, IEA based on CYP2C9 (Hsa) | marker via orthology, IEA based on Cyp2b1 (Rno), Cyp2e1 (Rno)
- cyp-34A2: implicated via orthology, IEA based on CYP2C9 (Hsa) | marker via orthology, IEA based on Cyp2b1 (Rno), Cyp2e1 (Rno)
- ced-3: marker via orthology, IEA based on Casp3 (Rno), Casp8 (Rno) | implicated via orthology, IEA based on Casp6 (Rno)
- cyd-1: marker via orthology, IEA based on Ccnd3 (Rno)
- cya-1: marker via orthology, IEA based on Ccna2 (Rno)
- C31H5.6: marker via orthology, IEA based on Acot2 (Rno)
- cyp-44A1: implicated via orthology, IEA based on Cyp27b1 (Rno)
- cyp-35B2: marker via orthology, IEA based on Cyp2b1 (Rno), Cyp2e1 (Rno) | implicated via orthology, IEA based on CYP2C9 (Hsa)
- pgp-3: marker via orthology, IEA based on Abcb1b (Rno) | implicated via orthology, IEA based on Abcb1b (Rno), Abcb4 (Rno)
- Y92H12BL.1 (TRAM domain-containing protein;Threonylcarbamoyladenosine tRNA methylthiotransferase): implicated via orthology, IEA based on CDKAL1 (Hsa)
- aagr-2: marker via orthology, IEA based on Si (Rno)
- pyr-1: marker via orthology, IEA based on Cad (Rno)
- nep-10: marker via orthology, IEA based on Ece1 (Rno)
- zmp-3: marker via orthology, IEA based on Mmp9 (Rno)
- metr-1: marker via orthology, IEA based on Mtr (Rno)
- F49F1.11: marker via orthology, IEA based on Lgals3 (Rno)
- F47B8.10: marker via orthology, IEA based on Slc37a4 (Rno)
- nhx-9: implicated via orthology, IEA based on Slc9a3 (Rno)
- daf-22: marker via orthology, IEA based on Scp2 (Rno)
- Y39G8B.2: marker via orthology, IEA based on Akr1b1 (Rno)
- cbs-1: marker via orthology, IEA based on Cbs (Rno)
- sex-1: marker via orthology, IEA based on Pparg (Rno)
- trt-1: marker via orthology, IEA based on Tert (Rno)
- ugt-47: marker via orthology, IEA based on Ugt2b1 (Rno)
- zig-4: implicated via orthology, IEA based on ImpL2 (Dme)
- cyp-34A6: marker via orthology, IEA based on Cyp2b1 (Rno), Cyp2e1 (Rno) | implicated via orthology, IEA based on CYP2C9 (Hsa)
- scav-4: marker via orthology, IEA based on Cd36 (Rno)
- gad-3: marker via orthology, IEA based on Xdh (Rno)
- mec-4 (Degenerin mec-4): marker via orthology, IEA based on Scnn1a (Rno), Scnn1b (Rno), Scnn1g (Rno)
- pbo-4: implicated via orthology, IEA based on Slc9a1 (Rno)
- ace-3: marker via orthology, IEA based on Ache (Rno)
- ace-1: marker via orthology, IEA based on Ache (Rno) | implicated via orthology, IEA based on Ache (Rno), Bche (Rno)
- cyb-2.1: marker via orthology, IEA based on Ccnb1 (Rno)
- trx-1: marker via orthology, IEA based on Txn1 (Rno)
- argn-1: marker via orthology, IEA based on Arg1 (Rno), Arg2 (Rno)
- adah-1: marker via orthology, IEA based on Ada (Rno)
- gly-19: implicated via orthology, IEA based on Gcnt1 (Rno)
- nhx-6 (Sodium/hydrogen exchanger): implicated via orthology, IEA based on Slc9a3 (Rno)
- ent-5: marker via orthology, IEA based on Slc29a1 (Rno)
- asm-3: implicated via orthology, IEA based on Smpd1 (Rno)
- gpd-2: marker via orthology, IEA based on Gapdh (Rno)
- nhx-3: implicated via orthology, IEA based on Slc9a3 (Rno)
- trxr-1: marker via orthology, IEA based on Txnrd1 (Rno)
- arx-5: marker via orthology, IEA based on ARPC3 (Hsa)
- K05B2.4: marker via orthology, IEA based on Acot2 (Rno)
- srp-8: implicated via orthology, IEA based on Serpinc1 (Rno) | marker via orthology, IEA based on SERPINA7 (Hsa), Serpinc1 (Rno)
- ogt-1: implicated via orthology, IEA based on Ogt (Rno) | implicated, IMP (ok430) PMID:31576392
- klo-2: implicated via orthology, IEA based on Lct (Rno)
- nep-1: marker via orthology, IEA based on Ece1 (Rno)
- umps-1: marker via orthology, IEA based on Umps (Rno)
- F20G2.2: marker via orthology, IEA based on Cbr1 (Rno)
- T06A4.1: marker via orthology, IEA based on CPB2 (Hsa)
- cpr-1: implicated via orthology, IEA based on CTSB (Hsa) | marker via orthology, IEA based on Ctsb (Rno)
- sod-2: marker via orthology, IEA based on Sod2 (Rno)
- nhr-48: implicated via orthology, IEA based on VDR (Hsa)
- cyp-34A9: implicated via orthology, IEA based on CYP2C9 (Hsa) | marker via orthology, IEA based on Cyp2b1 (Rno), Cyp2e1 (Rno)
- fat-3: marker via orthology, IEA based on Fads1 (Rno)
- ugt-10: marker via orthology, IEA based on Ugt2b1 (Rno)
- sod-5: marker via orthology, IEA based on Sod1 (Rno)
- dach-1 (CYtochrome P450 family): implicated via orthology, IEA based on CYP2C9 (Hsa) | marker via orthology, IEA based on Cyp2b1 (Rno), Cyp2e1 (Rno)
- swsn-4: marker via orthology, IEA based on Smarca4 (Rno)
- ugt-67: marker via orthology, IEA based on Ugt2b1 (Rno)
- dnj-28 (J domain-containing protein): implicated via orthology, IEA based on DNAJC3 (Hsa)
- lbp-8: marker via orthology, IEA based on Fabp3 (Rno), Fabp4 (Rno)
- ugt-46: marker via orthology, IEA based on Ugt2b1 (Rno)
- F02E9.7: marker via orthology, IEA based on Acp5 (Rno)
- cyp-35A4: marker via orthology, IEA based on Cyp2b1 (Rno), Cyp2e1 (Rno) | implicated via orthology, IEA based on CYP2C9 (Hsa)
- cha-1: marker via orthology, IEA based on Chat (Rno)
- gpd-4: marker via orthology, IEA based on Gapdh (Rno)
- ver-3: marker via orthology, IEA based on Flt1 (Rno), Kdr (Rno), Kit (Rno)
- ugt-26: marker via orthology, IEA based on Ugt2b1 (Rno)
- sur-5: implicated via orthology, IEA based on Aacs (Rno)
- C47B2.2: marker via orthology, IEA based on Uprt (Rno)
- dut-1: implicated via orthology, IEA based on DUT (Hsa)
- C05C10.3: marker via orthology, IEA based on Oxct1 (Rno)
- Y71G12B.10: marker via orthology, IEA based on Hmgcl (Rno)
- kcnl-1: marker via orthology, IEA based on Kcnn4 (Rno)
- ugt-23: marker via orthology, IEA based on Ugt2b1 (Rno)
- pvf-1: marker via orthology, IEA based on Pdgfb (Rno)
- gly-16 (GLYcosylation related): implicated via orthology, IEA based on Gcnt1 (Rno)
- phka-1: implicated via orthology, IEA based on Phka1 (Rno)
- fdgt-1 (Facilitated glucose transporter protein 1): marker via orthology, IEA based on SLC2A1 (Hsa), SLC2A3 (Hsa), Slc2a1 (Rno), Slc2a2 (Rno), Slc2
- glrx-10: marker via orthology, IEA based on Glrx (Rno)
- strl-1: marker via orthology, IEA based on Star (Rno)
- wht-2: marker via orthology, IEA based on Abcg2 (Rno)
- R04B5.5: marker via orthology, IEA based on Sord (Rno)
- nhr-159: marker via orthology, IEA based on Nr1h4 (Rno)
- slc-28.2: implicated via orthology, IEA based on Slc28a2 (Rno), Slc28a3 (Rno)
- sir-2.1: marker via orthology, IEA based on Sirt1 (Rno) | implicated via orthology, IEA based on SIR2 (Sce)
- ugt-61: marker via orthology, IEA based on Ugt2b1 (Rno)
- kcnl-3 (Small conductance calcium-activated potassium channel-like protein 3): marker via orthology, IEA based on Kcnn4 (Rno)
- gsr-1: marker via orthology, IEA based on GSR (Hsa), Gsr (Rno)
- daf-18: marker via orthology, IEA based on Pten (Rno)
- pha-4: marker via orthology, IEA based on Foxa2 (Rno)
- Y87G2A.19: marker via orthology, IEA based on Litaf (Rno)
- pdp-1: marker via orthology, IEA based on Pdp2 (Rno)
- ador-1: marker via orthology, IEA based on Adora1 (Rno), Adora2a (Rno) | implicated via orthology, IEA based on Adora1 (Rno)
- unc-8: marker via orthology, IEA based on Scnn1a (Rno), Scnn1b (Rno), Scnn1g (Rno)
- ina-1: marker via orthology, IEA based on Itga3 (Rno)
- ugt-32: marker via orthology, IEA based on Ugt2b1 (Rno)
- hmgr-1: implicated via orthology, IEA based on HMGCR (Hsa), Hmgcr (Rno)
- fat-7 (Delta(9)-fatty-acid desaturase fat-7): marker via orthology, IEA based on Scd (Rno)
- utx-1: marker via orthology, IEA based on Kdm6a (Rno)
- glt-4: marker via orthology, IEA based on Slc1a3 (Rno)
- mlt-7: marker via orthology, IEA based on Mpo (Rno)
- F20G2.1: marker via orthology, IEA based on Cbr1 (Rno)
- pgp-9: implicated via orthology, IEA based on Abcb1b (Rno), Abcb4 (Rno) | marker via orthology, IEA based on Abcb1b (Rno)
- cyp-14A1: marker via orthology, IEA based on Cyp2b1 (Rno), Cyp2e1 (Rno)
- mef-2: marker via orthology, IEA based on Mef2a (Rno), Mef2c (Rno)
- irk-2: implicated via orthology, IEA based on KCNJ11 (Hsa) | marker via orthology, IEA based on Kcnj11 (Rno)
- cyp-35A3: marker via orthology, IEA based on Cyp2b1 (Rno), Cyp2e1 (Rno) | implicated via orthology, IEA based on CYP2C9 (Hsa)
- C42C1.19: marker via orthology, IEA based on Slc37a4 (Rno)
- hda-4: marker via orthology, IEA based on Hdac4 (Rno)
- pgp-5: marker via orthology, IEA based on Abcb1b (Rno) | implicated via orthology, IEA based on Abcb1b (Rno), Abcb4 (Rno)
- bckd-1B: marker via orthology, IEA based on Bckdhb (Rno)
- unc-116: marker via orthology, IEA based on Kif5b (Rno)
- cnp-2: marker via orthology, IEA based on Muc1 (Rno)
- pop-1: implicated via orthology, IEA based on TCF7L2 (Hsa)
- glb-34: implicated via orthology, IEA based on HBB (Hsa)
- cyp-35A1: marker via orthology, IEA based on Cyp2b1 (Rno), Cyp2e1 (Rno) | implicated via orthology, IEA based on CYP2C9 (Hsa)
- mec-10: marker via orthology, IEA based on Scnn1a (Rno), Scnn1b (Rno), Scnn1g (Rno)
- gmps-1: marker via orthology, IEA based on Gmps (Rno)
- cyp-33C6: marker via orthology, IEA based on Cyp2b1 (Rno), Cyp2e1 (Rno) | implicated via orthology, IEA based on CYP2C9 (Hsa)
- F46A8.3: marker via orthology, IEA based on Lgals3 (Rno)
- enol-1: marker via orthology, IEA based on Eno2 (Rno)
- srp-2: marker via orthology, IEA based on Serpinc1 (Rno) | implicated via orthology, IEA based on Serpinc1 (Rno), Serpine1 (Rno)
- aprt-1: marker via orthology, IEA based on Aprt (Rno)
- daf-12: implicated via orthology, IEA based on VDR (Hsa)
- atp-1: marker via orthology, IEA based on Atp5f1a (Rno)
- cyp-35C1: marker via orthology, IEA based on Cyp2b1 (Rno), Cyp2e1 (Rno) | implicated via orthology, IEA based on CYP2C9 (Hsa)
- zmp-5: marker via orthology, IEA based on MMP10 (Hsa), MMP3 (Hsa), Mmp1 (Rno)
- nep-11: marker via orthology, IEA based on Ece1 (Rno)
- srdf-2.2: marker via orthology, IEA based on Srd5a2 (Rno)
- sknr-1: marker via orthology, IEA based on Nfe2l2 (Rno)
- adk-1: marker via orthology, IEA based on Adk (Rno)
- ver-4: marker via orthology, IEA based on Flt1 (Rno), Kdr (Rno), Kit (Rno)
- qdpr-1 (Dihydropteridine reductase): marker via orthology, IEA based on Qdpr (Rno)
- srp-6: implicated via orthology, IEA based on Serpinc1 (Rno)
- pgp-12: marker via orthology, IEA based on Abcb1b (Rno) | implicated via orthology, IEA based on Abcb1b (Rno), Abcb4 (Rno)
- F54C8.1: marker via orthology, IEA based on Hadh (Rno)
- ugt-7: marker via orthology, IEA based on Ugt2b1 (Rno)
- abcx-1: marker via orthology, IEA based on Abcg8 (Rno)
- Y7A9A.1: marker via orthology, IEA based on GGT1 (Hsa), Ggt1 (Rno)
- R12E2.11: marker via orthology, IEA based on Umps (Rno)
- cyp-33C11: marker via orthology, IEA based on Cyp2b1 (Rno), Cyp2e1 (Rno) | implicated via orthology, IEA based on CYP2C9 (Hsa)
- vdac-1: marker via orthology, IEA based on Vdac1 (Rno)
- cyp-33B1: implicated via orthology, IEA based on CYP2C9 (Hsa) | marker via orthology, IEA based on Cyp2b1 (Rno), Cyp2e1 (Rno)
- gln-6 (glutamine synthetase): marker via orthology, IEA based on Glul (Rno)
- cyp-14A2: marker via orthology, IEA based on Cyp2b1 (Rno), Cyp2e1 (Rno)
- elt-1: marker via orthology, IEA based on Gata4 (Rno)
- arrd-6: marker via orthology, IEA based on Txnip (Rno)
- ver-1: marker via orthology, IEA based on Flt1 (Rno), Kdr (Rno), Kit (Rno)
- ugt-25: marker via orthology, IEA based on Ugt2b1 (Rno)
- zig-10: marker via orthology, IEA based on F11r (Rno)
- zig-2: implicated via orthology, IEA based on ImpL2 (Dme)
- cdk-9: marker via orthology, IEA based on Cdk9 (Rno)
- ubh-4: marker via orthology, IEA based on Uchl5 (Rno)
- ctl-2: marker via orthology, IEA based on Cat (Rno)
- hmg-1.2: marker via orthology, IEA based on Hmgb1 (Rno)
- asm-2: implicated via orthology, IEA based on Smpd1 (Rno)
- scp-1: marker via orthology, IEA based on Scap (Rno)
- atgl-1: implicated, IMP PMID:39539936
- F13B12.2: marker via orthology, IEA based on SLC2A1 (Hsa), SLC2A3 (Hsa)
- nep-23: marker via orthology, IEA based on Ece1 (Rno)
- ncx-1: marker via orthology, IEA based on Slc8a1 (Rno)
- cpr-3: marker via orthology, IEA based on Ctsb (Rno) | implicated via orthology, IEA based on CTSB (Hsa)
- cyp-35B1: implicated via orthology, IEA based on CYP2C9 (Hsa) | marker via orthology, IEA based on Cyp2b1 (Rno), Cyp2e1 (Rno)
